# F10 (coagulation factor X)

Organism: Homo sapiens
Source: TFLink, small- and large-scale evidence

Targets (230):
CDK12 PTPRZ1 GPX8 AKAP10 MAP2 NFAT5 ILF2 POU3F2 TIAM2 MEF2A CXXC4 AAR2 CCN2 ELOVL6 PKN2 DMD GRM3 AASS PHIP KCTD6 EDEM2 VPS41 INTS5 SETBP1 EPHA4
DHX32 SGMS1 NEDD4L CP DLD CRACD PRSS12 UACA TCF12 APPL2 OGT PPP1CB ZNF518A KANSL3 NCAM2 NFXL1 DUSP4 ARHGAP5 RBMS1 PDGFC ATXN7L3B LTBP1 KCTD1 MAP4K3 NEDD9
FHOD3 MAML2 ABCC9 ATP6V0A1 SALL2 MTERF4 CXCR4 MYO1B ATP2C1 HMGN5 AJUBA PARD3 KLHL4 SMARCD2 ZNF821 PEX3 MLEC ZC3H6 STAT1 DHX16 NEFM PLAAT1 LRRN1 OLA1 NRCAM
ZW10 RAPGEF2 ZNF280D SDC2 C12orf57 ZNF579 TLR3 RNF150 PKIB VSTM2L SH3BGRL SPATA13 C10orf67 RBPMS COMMD2 CSTPP1 EML1 NBN SLC29A1 SMARCA2 ITGB8 SOX5 FAM120B MTF2 TXLNB
AFP RGMB CTNND2 APELA NABP1 ADGRA2 SCHIP1 TCIM NAMPT GSTA4 PPP3R1 CCN1 SPART GLUL USP44 ACACA MDGA2 GPA33 RBM28 ZNF57 DIPK1B CAPS2 FBXO11 KIAA0232 COX6A1
TENM3 DIAPH1 TMEM230 COL3A1 STK36 CREB3L2 ZFHX3 PRTG PBX3 STAT3 LRBA ARHGAP24 BMPR1B DTHD1 CDK6 CDH2 PLCH1 GNAL IST1 PDE4B DKK2 ARHGEF12 MOV10 THAP10 SLF1
JMJD1C EGLN3 GRIA1 RHOBTB3 THG1L CACNB2 TRAM1 FGF2 MYO6 AKT1 C2orf42 HMGCS1 TRAPPC9 CSRNP3 ANKRD28 USP30 INSYN2B AGAP1 TIA1 DNAJB4 PHLDB2 TENM2 H2AC25 ANKRD6 SEPHS1
ASF1A PALM2AKAP2 TMEM71 GTPBP8 MARCKS CENPA SYNCRIP CDK5RAP1 AGFG1 ACTR1B NR2F1 B4GALT4 TNKS SLC44A1 GBA1 KLHL32 SUMF1 ADAT2 ANKRD40 TCAIM FRMD4B GTF3C3 NCAM1 SRFBP1 TRDMT1
EHBP1 UBE2E3 TNFRSF10B QKI LARP7 LYSMD3 CYFIP2 SLC10A2 IGF1R GABBR1 LRRC49 VPS33A SPHK1 SEMG1 YWHAE MAP1B RGS12 INTS2 STARD4 EYA1 RBBP5 MPDZ NR2F6 NRBP1 ZNF341
SSBP2 MMP10 TAPT1 NRM UBE2Z
